Viral_Zekri08_11genes_MolecularFunctionUpRegulated
Homo sapiens, GeneSigDB

Table 7: Genes involved in the molecular function of the down regulated genes Other important genes interleukin-8 binding protein  alph-2 macroglobulin and RPSSS12

Tissue: Viral
Study organism: Human
Platform: Custom cDNA Array
Source paper: PMID 18959789, Table71

Genes (9):
- CANX (calnexin)
- HSF4 (heat shock transcription factor 4)
- KLF6 (KLF transcription factor 6)
- NAT10 (N-acetyltransferase 10)
- NDST2 (N-deacetylase and N-sulfotransferase 2)
- PRPF6 (pre-mRNA processing factor 6)
- ZC3H7B (zinc finger CCCH-type containing 7B)
- ZNF644 (zinc finger protein 644)
- ZSWIM1 (zinc finger SWIM-type containing 1)
